# PMC5364060-NIHMS808256-supplement-supp table1.xlsx-LG1 Pathways Down - Genes-Hypoxia

Organism: Homo sapiens
Source: Enrichr library Rummagene signatures
Set type: gene sets mined from supplementary tables of open-access papers
Resource: https://rummagene.com/

Labelled down (58):
- ALDOA (aldolase, fructose-bisphosphate A)
- ALDOC (aldolase, fructose-bisphosphate C)
- AMPD3 (adenosine monophosphate deaminase 3)
- ATP7A (ATPase copper transporting alpha)
- B3GALT6 (beta-1,3-galactosyltransferase 6)
- BTG1 (BTG anti-proliferation factor 1)
- CA12 (carbonic anhydrase 12)
- CASP6 (caspase 6)
- CAVIN3 (caveolae associated protein 3)
- CCN5 (cellular communication network factor 5)
- CCNG2 (cyclin G2)
- CDKN1A (cyclin dependent kinase inhibitor 1A)
- CDKN1B (cyclin dependent kinase inhibitor 1B)
- CXCR4 (C-X-C motif chemokine receptor 4)
- DCN (decorin)
- DUSP1 (dual specificity phosphatase 1)
- EFNA1 (ephrin A1)
- ERO1A (endoplasmic reticulum oxidoreductase 1 alpha)
- GAPDH (glyceraldehyde-3-phosphate dehydrogenase)
- GBE1 (1,4-alpha-glucan branching enzyme 1)
- GPI (glucose-6-phosphate isomerase)
- HDLBP (high density lipoprotein binding protein)
- HEXA (hexosaminidase subunit alpha)
- HMOX1 (heme oxygenase 1)
- HOXB9 (homeobox B9)
- IER3 (immediate early response 3)
- JUN (Jun proto-oncogene, AP-1 transcription factor subunit)
- KDELR3 (KDEL endoplasmic reticulum protein retention receptor 3)
- KLF6 (KLF transcription factor 6)
- KLF7 (KLF transcription factor 7)
- KLHL24 (kelch like family member 24)
- LARGE1 (LARGE xylosyl- and glucuronyltransferase 1)
- MIF (macrophage migration inhibitory factor)
- MT1X (metallothionein 1X)
- MT2A (metallothionein 2A)
- MYH9 (myosin heavy chain 9)
- NAGK (N-acetylglucosamine kinase)
- NDRG1 (N-myc downstream regulated 1)
- NFIL3 (nuclear factor, interleukin 3 regulated)
- P4HA2 (prolyl 4-hydroxylase subunit alpha 2)
- PDGFB (platelet derived growth factor subunit B)
- PFKL (phosphofructokinase, liver type)
- PFKP (phosphofructokinase, platelet)
- PNRC1 (proline rich nuclear receptor coactivator 1)
- RRAGD (Ras related GTP binding D)
- SDC2 (syndecan 2)
- SDC3 (syndecan 3)
- SELENBP1 (selenium binding protein 1)
- SIAH2 (siah E3 ubiquitin protein ligase 2)
- SLC25A1 (solute carrier family 25 member 1)
- SLC6A6 (solute carrier family 6 member 6)
- TIPARP (TCDD inducible poly(ADP-ribose) polymerase)
- TPD52 (tumor protein D52)
- TPI1 (triosephosphate isomerase 1)
- TPST2 (tyrosylprotein sulfotransferase 2)
- VLDLR (very low density lipoprotein receptor)
- WSB1 (WD repeat and SOCS box containing 1)
- ZNF292 (zinc finger protein 292)

Study: PMC5364060
